nemaline myopathy 2
Xenopus laevis, Alliance of Genome Resources disease annotations

A nemaline myopathy that has material basis in homozygous or compound heterozygous mutation in the NEB gene on chromosome 2q23.

Identifier: DOID:0110928
Synonyms: congenital myopathy 2; NEM2; nemaline myopathy 2, autosomal recessive; nemaline myopathy caused by mutation in the nebulin gene; nemaline myopathy, NEB-related; nemaline myopathy type 2
Parent terms: is a autosomal recessive disease; is a nemaline myopathy
Evidence codes: IEA electronic annotation

Associated genes (2):
- neb.L (nebulin L homeolog): implicated via orthology, IEA based on NEB (Hsa)
- neb.S (nebulin S homeolog): implicated via orthology, IEA based on NEB (Hsa)
